# Sarcoma (part 1 of 2)

Organism: Homo sapiens
Source: Harmonizome dataset DISEASES Text-mining Gene-Disease Association Evidence Scores 2025
Set type: disease
Association: gene-disease associations from automated text-mining of biomedical literature
Measurement: association by text-mining

A usually aggressive malignant mesenchymal cell tumor most commonly arising from muscle, fat, fibrous tissue, bone, cartilage, and blood vessels. Sarcomas occur in both children and adults. The prognosis depends largely on the degree of differentiation (grade) of the tumor. Representative subtypes are liposarcoma, leiomyosarcoma, osteosarcoma, and chondrosarcoma.. A malignant mesenchymal neoplasm arising exclusively from the soft tissues. Representative examples include soft tissue sarcoma, extraosseous Ewing sarcoma/peripheral primitive neuroectodermal tumor, and malignant hemangiopericytoma.|Neoplasms developing from some structure of the connective and subcutaneous tissue. The concept does not refer to neoplasms located in connective or soft tissue.|A cancer that affects connective tissue resulting in mesoderm proliferation.|A malignant mesenchymal neoplasm arising from muscle tissue, adipose tissue, blood vessels, fibrous tissue, or other supportive tissues excluding the bones.|Type of cancer of the bone, cartilage, fat, muscle, blood vessels, or other connective or supportive tissue. (Experimental Factor Ontology, EFO_0000691)

Genes (4165):
EWSR1, TP53, CD99, CD99L2, POU5F1, NANOG, CD34, KIT, SOX2, KRAS, PAX3, MYOG, MYC, EGFR, MDM2, KLF4, AKT1, MYOD1, PIK3CA, BRAF, CD274, MTOR, SSX2, SMARCB1, PIK3CG,
PAX7, ERBB2, AFP, ALK, PIK3CB, PIK3CD, CD8A, FOXO1, CDKN2A, FUS, NF1, PDGFRA, PECAM1, CTNNB1, FGF2, CDK4, SRC, PTEN, TGFB1, BCL2, WT1, NRAS, CD4, PTPRC, SSX1,
EGF, IGF1R, CALD1, RHD, CTLA4, SYP, CCND1, LIN28A, IFNG, NCAM1, ENO2, GAPDH, KDR, IL2, HRAS, STAT3, CD68, PDGFRB, FUT4, KRT7, EZH2, CDH1, SOX10, NTRK1, BRCA1,
ACTB, NES, CASP3, CD44, FN1, DUX4, CCNB3, HIF1A, MYCN, PARP1, RET, ESR1, ALB, IL6, TNF, IGF2, CTAG1B, PDCD1, SMARCA4, TERT, TFE3, IGF1, NKX2-2, ATM, ROS1,
H3-3B, MET, MME, NTRK3, PXDN, PXDNL, SOX17, TLE1, CEACAM5, ETV1, BMP4, ABL1, PIK3C3, ANO1, FGFR1, CSF2, H3C12, TNFRSF8, CXCR4, LIF, BRCA2, SALL4, ETV4, DICER1, FGF4,
SHH, JUN, PROM1, H3-5, H3-4, H3C13, MMP9, NUTM1, FLT1, SS18, ATRX, PTCH1, MAPK3, BCL2L1, HDAC9, GLI1, THY1, BIRC5, FGF8, IL10, KRT20, CD19, ANXA5, INS, HGF,
CALB2, PGR, MAP2K1, GFAP, FGF5, CDKN1A, IL1B, ENG, KRT5, PAX8, CR1, PAX6, STAT6, FGF7, SNAI1, CXCL12, FGF10, FLI1, SUZ12, ETV6, GATA4, FGF9, CSF1R, FGF3, CR2,
IDH1, ALPP, NLRP7, NT5E, FGF13, PDGFB, NCOA2, FOXA2, CSF3, FGF18, FGF6, MYH14, KITLG, CDH2, FGF17, FOXP3, FGF20, FGF16, MMP2, FGF22, EPCAM, FLT3, BAX, MB, CDX2,
CDK2, FGFR4, CDK6, GSK3B, HAVCR2, KHDC3L, CREB3L2, MITF, SSX4B, SSX2B, LAG3, ARID1A, CD28, SSX4, CHEK2, IDO1, ATF1, ASPSCR1, HSP90AA1, PTPN11, SOS1, CXCL8, EML4, HSP90AB1, YAP1,
NFKB1, HMGA2, CREB1, CD80, SNAI2, ITGAM, BRD4, DNMT1, CD276, SOX9, CASP9, TNFRSF9, CHEK1, KLRK1, PCNA, CD86, SMAD4, CCL2, NAB2, CDK1, CASP8, SOX1, ZEB1, PDCD1LG2, ERBB3,
YWHAE, MYF5, MUC4, CDKN1C, CD1D, RPS6KB1, FOS, GZMB, MLH1, NOTCH1, NOG, TCHP, CD163, FLT4, GATA3, IL4, STAG2, CD1E, CD1A, CD1C, FGFR3, GRB2, CCNL2, IFNA1, STK11,
MCL1, DNMT3B, CREB3L1, CD1B, CYCS, NID1, ITGB1, CHGA, TAF15, MSH2, FLII, EP300, FASLG, E2F1, MSH6, MDM4, KRT8, IL15, AR, NKX2-1, FGFR2, ABCB1, ZC3H7B, KDM1A, PRKDC,
PRF1, KRT19, SATB2, IDH2, COL1A1, RHOA, GATA6, CSF1, ZFP42, GPC3, JAK2, JAZF1, PATZ1, MUC1, CD40, WNT3A, DNMT3A, TNFRSF4, HLA-A, NF2, RUNX2, UTF1, NUTM2A, RAF1, PTK2,
SLC2A1, AXL, TSC2, CDKN2B, SOS2, CCNA2, CAMTA1, ABCG2, CDC42, PMS2, HNF4A, CD24, IL1A, RB1, CD47, HDAC1, PTGS2, MAGEC2, ISL1, GDF3, DPPA3, TWIST1, LOX, RAG2, BMI1,
BCL2L11, AURKA, MYCL, COMMD3-BMI1, STAT1, DDX53, ERBB4, VGLL2, BCR, VTN, DNTT, PLK1, TNFRSF10B, CCNB1, RUNX1, VIM, CD33, WWTR1, NR4A3, BANF1, RASA1, CCND2, NTRK2, GDNF, CCL5,
GLI2, MAGEA3, PMEL, RAD51, SMO, INSR, SPN, PAX5, NR0B1, NGF, CA9, CD247, OLIG2, XIAP, TIGIT, TEK, H2BC21, NPM1, SMARCA2, CDH17, CDKN1B, FOXO3, MYF6, CCNA1, SMAD2,
CAV1, ETS1, CXCL10, TYR, KRT18, PRAME, NUTM2B, SUFU, EPAS1, TOP2A, ESRRB, ICAM1, EIF4EBP1, TCF4, ERVW-1, FBXW7, FCGR3A, SHC1, FOXM1, TNFSF10, TLR4, CCK, PPARG, SPP1, CDH5,
CRK, MGMT, AURKB, PMAIP1, WRN, ARG1, USP6, KLK3, HEATR3, MAPK1, PDPN, B2M, EPHA2, DNAH8, HSPA4, WEE1, ALDH1A1, DPPA4, SIRT1, NGFR, TGFA, IL3, FCGR3B, BDNF, CCNE1,
DKK1, ALPL, NFATC2, MSLN, SMAD3, EIF2AK3, BCL6, BMP2, SDC1, TP63, MAGEA4, MIXL1, DROSHA, HEY1, IFNB1, CRP, MYB, IL7, CTCF, FBXO15, CD38, TPM3, CD79A, LCK, KMT2A,
ALPG, VEGFC, PVR, IGFBP3, PGF, H2AX, KAT2B, FOXO4, OTX2, TGFBR2, EZR, ERG, LATS1, RARA, SDHC, EGR1, DHX9, DAXX, PRDM14, PALB2, IDO2, PLAU, GPT, TNFSF11, B3GAT1,
GLB1, CREBBP, TFCP2, PRKACA, THBS1, CXCL9, EOMES, PRKACB, SDHB, SH2D1B, DAZL, EIF4E, TFRC, STAT5B, JAK1, IL17A, HDAC2, ALPI, VCAM1, STAT5A, LGR5, MAML3, PRKACG, SERPINA1, SETD2,
YBX1, LOC102723407, ZEB2, MCAM, POTEF, ALCAM, CXCR2, MAPK8, RASSF1, LMNA, GJA1, TK2, MEF2C, POLE, SRY, TNFSF9, MPO, ANPEP, ITGAX, BECN1, IL18, IL13, PDGFA, RAD50, IFNA2,
TET2, H3-3A, LDHA, PKM, VCL, TP53BP1, FOLH1, IL2RG, CD5, HLA-G, CD40LG, YY1, TUBB3, CSH2, CCN2, WNT5A, IRS1, TNFRSF1A, MMP14, RELA, CNMD, NCR1, FYN, ETV5, H2AC18,
TG, H2AC20, CALR, PXN, JAG1, CD9, FLT3LG, CXCL1, TGFBR1, ASCL1, AXIN1, RABIF, CSH1, KRT14, LEF1, TMPRSS2, SIRPA, DND1, CRKL, VWF, BGLAP, PLAG1, IHH, SKP2, APC,
SERPINA3, CCR2, TGFB2, CCR7, TARDBP, PHF1, ICOS, CD226, DPPA5, TNFRSF10A, NFE2L2, CXCL13, KAT2A, TBX3, FAS, MYH6, CD248, CSPG4, CDK9, FRS2, FSCN1, CD207, HOXA9, HPRT1, CDKN3,
GLI3, CYP3A4, IGF2R, SST, TGFB3, SPARC, CYP19A1, RAD21, EHMT2, LEUTX, PIWIL1, CD27, FER, ERV3-1, NOTCH2, MMP1, PPP1R12C, ITGA6, LYN, TLR3, DGCR8, ERVFRD-1, XPO1, KEAP1, TEAD1,
AGO2, TIMP1, KDM6A, MED12, DLK1, NCR3, NFKBIA, NRG1, RICTOR, APAF1, PRKCA, NEUROD1, NAPSA, STEAP1, GNAS, ARAF, CGAS, COL18A1, CIC, GATA2, ATR, TBP, SYK, CCND3, CFLAR,
TOP2B, PBRM1, WNT1, NODAL, TET1, CCR5, CXCR3, PLG, MAGEA1, NCOA1, RPS6KA1, BUB1B, CD69, CD2, MRC1, KMT2D, SELL, AKT2, FCGR1A, PHGDH, RPTOR, ARID1B, ABCC1, TFAP2C, TLR9,
MTAP, HMGB1, HDAC3, BMP7, RECQL4, RBFOX3, HDAC6, SP1, ANGPT2, IFNA17, MEIS1, HNRNPA1, PLCG1, CDK7, ANGPT1, XRCC6, DDX4, LEFTY1, SERPINE1, TNNT2, AMH, TH, PAX2, SMARCC1, PRDM1,
DNMT3L, FGF1, HMOX1, FOLR1, CDC25A, RPS6KB2, CENPV, MLLT3, ACAN, SIX1, AXIN2, CCL3, FOXA1, PIWIL4, GADD45A, KLRC1, XRCC5, CEBPA, DIABLO, ARG2, LAMP1, RHEB, TBX5, EPO, PIK3R1,
SPI1, JARID2, ENTPD1, EED, CD22, IFNA13, STAG1, TYMS, KLRD1, IFNA4, TOP1, CALM3, NOTCH3, MYD88, RSPO1, FOSB, MNX1, LATS2, TLR7, ARNT, BRD3, TJP1, ESR2, DDR2, YES1,
IFNA10, HLA-E, IFNA5, SLFN11, VGLL3, IFNA6, IFNA7, IFNA21, ERCC1, LIN28B, IFNA16, BRD9, IFNA8, IFNA14, LGALS3, MYOCD, RHCE, ELN, CD63, FANCD2, L1CAM, CD74, MSN, IL13RA2, CDK12,
SRSF1, FADD, HSPG2, MMUT, POU3F2, RAC1, HES3, BCOR, KMT2C, SUV39H1, BTK, CXCL11, H4C6, IRF1, ETS2, CCL4, PRMT5, LGALS9, MN1, AKT3, NKX6-1, MEN1, MICB, MMP3, NANOS3,
DMRT1, MMP7, DLL4, DOT1L, BARD1, SDHA, VEGFD, DPPA2, RRM2, TTN, CLU, ZBTB16, SLCO6A1, TLR2, HDAC4, PLEK2, HSPA5, ATG5, TNFRSF18, DHFR, ANXA8, POSTN, PLEK, CALML3, IL11,
TIMP2, RALGDS, CTSS, CD70, NTF3, CALML5, GNRH1, TBX21, SP7, CALML4, CALML6, SQSTM1, BIRC2, PLAUR, SCARB2, LIFR, KLF2, IKBKB, ELAVL1, ITGB3, NUP98, HBEGF, CASP1, PTHLH, RAD51C,
NUCLEOLIN, STUB1, FANCA, FES, TIE1, MYL2, ILK, MAP2, NKX3-1, PSG1, TNFSF4, CSK, MEAF6, HNRNPA2B1, NR4A2, NSD3, RDX, TERF1, SMC3, CCN1, BRD2, LEFTY2, F3, OSM, JAK3,
CD81, EMB, RNF2, FOLR2, PPARGC1A, RPS6KA3, BTRC, NECTIN2, IRF3, S100B, HLA-C, FRZB, NCR2, CXCL5, RANBP2, MAF, SMARCA5, TCF3, S100A4, MX1, NEUROG3, LMX1A, BBC3, KDM2B, EIF2AK2,
G3BP1, EDN1, IGFBP2, VEGFB, TACC3, ULK1, FKBP1A, PLAGL1, IL3RA, MAP3K1, REL, TBL1X, H4C7, CCL21, KDM3A, LRP5, HNRNPC, INSM1, MKI67, MUTYH, ITGAE, TBK1, POMC, SETDB1, APEX1,
RPS6, PLOD2, IRF4, CXCR1, CDC20, GNAQ, CD7, ROCK1, PRL, MYH11, RUNX3, LGALS1, BIRC3, KDM6B, FOSL1, DHFR2, PGK1, HSPB3, FURIN, CTSB, CTTN, GPX4, UCHL1, RAD52, BTLA,
NKX6-2, ITGA2, DCN, HSPB1, PDCD4, AREG, TRAF6, NKX2-5, DLL1, MMP13, NRP1, SOX4, E2F3, STRA8, GATA1, BUB1, PSMA7, RBPJ, ATG7, CDH11, IGFBP1, CASP7, PPIG, KDM5A, TFEB,
DDX3X, COL2A1, EIF4G1, SOCS3, ITGA5, CD48, GCG, BCL11B, KLF5, NCOR1, PIWIL2, CCL22, NEUROG2, MSH3, SRF, HK2, CLDN6, ARID2, CLDN4, HNRNPK, TAL1, MSX1, KAT6A, NCOA3, TFCP2L1,
SLAMF1, CIITA, SCARB1, HLA-B, APP, HCLS1, CTAG2, PBX1, DES, TIMP3, KIAA1549, SOD1, SDHD, SCARA5, CNTF, TCF12, JAG2, CHUK, ZNF444, PTCH2, ULBP1, PSG7, KIF5B, LRRC15, PDGFC,
MAP1LC3B, MAPK14, IL7R, SLC2A3, NFIB, ITGB2, TWIST2, ASS1, KAT5, NSD1, METTL3, PSG8, TSPAN31, TNFRSF14, GPC1, MUC16, TXN, RCOR1, PODXL, HSPA8, TBXT, MST1R, FOXC2, HSPB2, CDC25C,
TLN1, FOXD3, ENO1, CKM, BCORL1, HCK, ZSCAN4, HIC1, GZMA, CRTC1, PSG6, TEAD4, LMO2, NLRP5, ETV2, PRMT1, MAP2K4, HNF1A, EGR2, LGI1, BCAR1, RBBP4, PHOX2B, FGR, MAPK7,
GPX3, DDIT3, TIA1, PRKAR1A, TCF7, RAG1, RARG, RAD51D, HCST, SP3, CHD4, SFRP2, BAP1, MAP3K5, PTGER4, LRP6, CREM, SPOP, EFNB2, HAND2, CD244, XPO5, CLTC, GLS, VSIR,
VTCN1, SMC1A, USP7, DDX5, PSG11, GYPA, GLS2, WNT3, CCDC6, ACE, EIF4A1, IL5, CDKN2C, ACTL6A, SMARCC2, NANOS2, SLC7A11, FOXG1, FOXL2, PTPRB, CD36, EPHB4, BSG, CEP70, PTK2B,
FOXF1, PSG2, MSI1, CKB, SOX11, BNIP3, LMNB1, PSG4, DKK2, IGFBP6, PCGF1, SLC16A3, ID1, GPX7, WNT4, MEST, FH, EPHA1, ANXA2, AKT1S1, STMN1, GPX2, TYRO3, IGF2BP1, IKZF1,
POLD1, GPX8, TNFRSF11B, FOXO6, DUSP6, IGFBP5, SKP1, HOXB4, ID2, DYNC1I2, ERAS, VHL, NSD2, PSG3, IBSP, IL6R, MLST8, PPM1D, ACVR1, HNRNPDL, ESS2, ERCC2, GAB1, FOLR3, DVL1,
ITGA4, CKMT1B, EPHB2, RIPK1, SH2D1A, ADORA2A, ITGAV, TAGLN, ACVR1B, CD200, FAT1, GPX5, SFRP1, LGALS4, NFATC1, ZNF44, DDR1, CDK8, MAGEA12, NLRP2, ZAP70, SELE, TLN2, HORMAD1, GPX6,
WIF1, CKMT2, COL1A2, AHR, HDAC8, CBL, MAP2K2, CXCL2, CADM1, CSNK1A1, LYVE1, TNKS, MERTK, EIF5B, FCGR2B, XRCC1, CLDN7, H1-0, LGALS9C, LGALS9B, FASN, SLC5A5, TSC1, EXO1, SLC1A5,
ZNF569, TACC1, RNF43, CFL1, GUSB, PPP2R1A, IZUMO1R, SLC3A2, NCOR2, CDH15, RELB, IGF2BP3, IRS2, SPRY4, ACTA1, EEF1A1, ZNF629, DAPK1, MLANA, CEBPB, SGK1, CCL19, PBK, ZNF763, CCNE2,
CNTNAP2, BIN1, CTRL, WNT2, RARB, TGFBR3, SOCS1, DMD, NONO, SLC16A4, ZNF501, CUL1, SMAD7, ATF3, OOEP, ZNF436, CDC6, ADGRG2, ATP7A, ASXL1, CTSK, CISH, GSTP1, RALA, CITED2,
IL2RA, SOX7, CD83, KDM5B, ASPG, NCOA4, WDR5, DNAJB1, PGM1, TMC6, RBBP8, BCL2L2, PADI6, ADAM17, HSP90B1, FOXR2, HNF1B, NOTCH4, VAV1, PEG3, MSR1, NLRP3, LEP, TPM4, FCGR2A,
NUMBL, PI3, TK1, CDK5, PTN, SRSF2, FANCC, UHRF1, CCL20, ZNF395, TET3, PRDM10, CCNB2, NDRG1, EEF1A2, SLAMF6, EIF2S1, POU3F1, AGT, BAK1, GBX2, HNRNPD, CD82, DHH, EREG,
RTN4R, ELF5, THPO, RRM1, RAD51B, CTCFL, PAPPA, PAEP, GLIS1, SSTR2, PNMA2, ITGA1, EZH1, RPS6KA2, STK3, SAV1, C9orf72, XRCC4, PSG9, TRIM28, GSTM4, IL4R, SIRT6, CDH3, MECP2,
SMARCA1, RASGRF1, SMARCE1, EIF4A2, GFRA1, ULBP2, SFPQ, PDPK1, DSP, PTBP1, PDGFD, SNRPN, E2F2, IRF8, MDK, NQO1, PTH, AFF1, SIRT2, RBM15, KLF17, SPECC1L, CLDN1, WNT11, SOX6,
CYBB, IFNGR1, BRDT, RBL2, PSMD5, TARBP2, MYBL2, GAS6, XBP1, RRAS2, AIF1, MT1E, TYROBP, HNMT, ATF4, TBCE, CD55, GNA11, CD3E, IFNAR1, EXT1, RAC2, CDT1, FOXP1, PSCA,
NUMB, PSG5, THBD, NR4A1, CX3CR1, KDM4A, PTPN1, CD109, DYRK1A, CFL2, AMACR, BATF3, CENPE, RBBP7, LOC102723996, PPP1R1A, SMARCD1, NAMPT, CDX1, CXCL16, SNCA, CCN3, P4HA1, TSG101, OCLN,
SDC4, IL1R1, CRBN, PARP2, MAPT, ZIC1, PIP, CAMKMT, GRIN1, CDA, GDF15, MSTN, MPPE1, OS9, MAX, EZHIP, NEUROG1, PTTG1, RAB4A-AS1, TBX2, FHL2, SFN, GOLPH3, FOXN1, PSAT1,
FEN1, NTF4, APOE, DLL3, TYK2, CUL3, TWSG1, FHIT, AMPH, WNT7A, BMP6, MIF, SETD1A, LUM, TYRP1, PSMB9, NME1, HMGCR, GPT2, TCL1A, SYCP3, BAD, NECTIN1, CTNND1, ADAM10,
XPA, SIX2, CLEC10A, ASNS, CENPA, PHC3, KHDRBS1, MBP, PEG10, E2F4, SPRY2, SELP, NOS3, NPY, ZYX, CYP1A1, MXD4, MAML1, PMS1, DCX, RAB5A, ONECUT1, NOS2, SELPLG, TOP1MT,
H3C3, SMARCD3, JUND, HOXA5, GFI1, PSIP1, CX3CL1, LRP1B, MYH9, NR5A2, GRP, IL2RB, MAPKAP1, GSR, CCL17, NCR3LG1, MEI1, LHX2, TNKS2, IRF2BP2, PPARA, NR3C1, CCNG1, SLC2A4, WNT7B,
RUNX1T1, SUCO, IKBKG, GPC5, P4HA2, CXCR5, GSK3A, PITX3, DEPTOR, SEMA4D, ICOSLG, TACSTD2, TNPO1, SLC7A5, TCL1B, ADA, DPP4, MRTFB, GRB10, ACLY, OXT, PCSK9, ABCB5, MAPK11, GREM1,
SIRT3, IRF7, SLAMF7, BMPR1A, ODC1, FMR1, EEF2, FZD1, CARM1, SOD2, HNRNPH1, YEATS4, RRAS, LIG4, CD96, EYA3, DDX17, RAN, ALDH1A3, ATG12, ZFP57, TFAP2A, MDC1, ROCK2, INSC,
ERN1, THBS2, XAGE1A, RHO, NEDD4, AICDA, SPRED1, TAC1, MMP11, ITGB4, TRADD, EYA2, CD209, MYT1L, CHKA, PFKM, TLE6, GDF5, FAP, H3C6, BRD7, FLCN, MEF2D, MLLT1, CENPF,
ACTA2, KRT17, LOXL2, MEF2A, TCF7L2, KDM4C, PTF1A, NEK2, POLR2A, PRKCD, LTF, KDM4B, DCK, ITGA10, SPHK1, BTC, KNG1, RING1, SLC16A1, DUSP1, EN1, IL15RA, HPSE, ATP4A, REST,
SYN1, FTH1, QKI, MRAS, HMMR, ITK, AFDN, TLR8, RPS7, ERCC3, HHIP, MYL7, ABCC2, KCNA3, METTL14, NCK1, BCL2A1, MBTD1, PHLDA2, CANX, DTL, ATP12A, DUSP4, SIGLEC15, BUB3,
CBX3, IFIH1, TRIM24, PFKFB3, BGN, HOXA10, MARK2, PAF1, IL33, EGLN1, SOX5, CCR1, CEACAM8, SRSF3, CFTR, KCNQ1, FANCI, DKK3, YWHAZ, SDHAF2, PAK4, ELANE, F2, REN, AMOT,
ACP5, RPLP0, MAML2, ARRB1, SUMO1, PROX1, GAST, ALKBH5, BEND2, IL22, HMGA1, FANCM, TIGAR, CSF3R, ISG15, RHOC, ATF6, FABP4, GPNMB, RBM8A, RECQL, EIF2AK4, VCAN, AMER1, CD59,
MAPK12, MMP10, ARHGEF25, MSX2, GPC2, PTPRD, TNFRSF17, HDAC10, ARRB2, ANXA1, GAP43, TIAM1, FOXC1, HDGF, HDAC11, RORA, TNNI3, PRKCB, SMAD5, FST, RIPK3, UBC, EP400, POLI, CYLD,
ACKR3, FSHR, HSPA1B, TRAF3, RCVRN, LIMK1, CASP2, C3, STAT2, RTL10, RYR2, YTHDC1, EXT2, PTPRZ1, PRRX1, NR2F2, NBN, CIB1, RARS1, NR5A1, ACKR2, UGT1A6, ELF3, FCGRT, KDM1B,
DIO3, PTPN13, SERPINB5, PINK1, PIK3R2, TTR, CBX5, S100A9, GRIN2B, MCM7, CYP1A2, SIN3A, MTF2, AGFG1, COL10A1, BCL10, ELK4, HTT, IL9, NDC80, AGRN, PLOD1, IGF2BP2, UBE2C, SIRT7,
PLK4, ADAR, MXD1, MLKL, FCER1G, LRP1, PNMA3, UGT1A1, SOX3, KIF11, LTA, KAT6B, CTBP1, CXCR6, CD3D, LILRB1, PRKN, POU4F1, ITGA2B, CTRB1, KIF2C, RYBP, CNP, DKK4, PLAT,
SESN2, COL3A1, MESP1, CD8B, G6PD, ZG16, EPHA3, OSCAR, RPL5, TP73, CD46, CTSD, NKTR, TRPS1, H2AZ1, CTSL, SLC45A3, CUX1, HES1, NR6A1, CEL, ERCC5, UGT1A4, GFER, FLNA,
CTRB2, CRX, CCL18, PLK2, DPP6, NFIC, TUG1, SDC2, ANG, PBX3, SREBF1, DYRK1B, COL6A3, CXCL14, PHF19, OGA, CDC25B, PAX4, H3C2, KLRG1, SHOC2, NPPA, ROR1, ZIC3, DKC1,
VCP, HNRNPM, RREB1, POT1, EYA1, MAP3K7, MAP2K3, IRAK1, KIR2DL1, H6PD, CYP2B6, PIK3R3, HAS2, MCM4, ACR, MEOX1, DUSP5, ZUP1, MAPK9, FZD7, PTGDR, RPE65, BIVM-ERCC5, DLX5, STRN,
TLR5, MFHAS1, WASL, PRKCQ, IGFBP7, SPRY1, NIPBL, RCC1, CHD1, UGT1A7, TFEC, CBX7, HIPK2, HOXD11, FABP7, CEACAM1, PRKD1, IGFBP4, RASSF5, CDKN2D, INO80D, POLR2G, DDIT4, NOX4, PPARD,
SEMA3A, FUBP1, DCT, FOSL2, MAD2L1, MAVS, MAGEC1, RHOB, UGT1A8, UGT1A10, MECOM, ITGA3, PPIA, ABL2, PML, KLRC2, BIK, CD58, TDO2, PITX1, TPX2, SMN1, TEAD2, MUC5AC, TBR1,
ZSCAN10, PLCG2, KCNH2, MAGEA10, PRDM16, PAX9, PAK1, MRE11, YTHDF2, PRDX1, LHX1, S100A6, TINF2, ARF6, ULBP3, MAPK13, GLIS2, UBE2S, TDG, ATOH1, ACTC1, RPL11, ADGRA3, SMAD6, PABPC1,
CRABP1, EPHA4, DEK, TRPV1, EIF4B, FBXO32, BNIP3L, IL34, GLUL, STEAP2, UBE3A, LY75, EFNA1, HEY2, H2BC5, PDK1, BID, TYMP, LY75-CD302, RAB27A, TAGLN2, FRK, HOXB13, HIF3A, CRABP2,
ID3, XRCC3, ELAVL3, RACK1, CD52, RECK, TRIM44, ADIPOQ, GAS1, FZD10, ACVR2A, CCL7, CCL8, FXR1, HES5, TAPBP, FOXF2, SYN2, GNLY, SMARCAL1, GP2, RCHY1, CDC7, STAT4, PEBP1,
LMNB2, INPP5D, XCL1, DPP10, CASP10, XRCC2, GADD45B, CBX2, FGF19, MAP2K6, ARF1, ID4, KLF6, KMT5A, MAGEA2B, TRDMT1, SIX3, VDAC1, BICRA, HOXD13, GAD1, CLEC7A, NUMA1, ADCY10, AEBP2,
TNFAIP3, CCR8, CBFA2T3, CD84, DVL2, FGA, GFI1B, BMP1, CD151, STAG3, U2AF1, VSX2, TOPBP1, FGFRL1, MATN3, MAPK8IP1, ANGPTL4, MAGEA2, MC1R, WNT6, CYP27A1, PPY, CDC45, COX8A, MAZ,
MUS81, RBX1, EVPL, EHMT1, FOXH1, FTO, NECTIN4, IL24, MOG, SCRIB, H2BC4, TXNIP, KRT15, MMP12, CYP1B1, TFPI2, ING3, DLG4, TPM1, SOX8, MAP1A, THRA, MAGED4B, AGER, CCRL2,
TFAP2B, MAFB, KHSRP, MCM3, NFKB2, ZNF532, ASCL2, STK4, PPBP, MAP1B, TBX1, DPYSL5, RBPMS, BMF, TTK, MTDH, CCR6, TBX6, LAMA4, HPGDS, MVP, H2BC15, TFAM, WTAP, MEX3D
